# negative regulation of transmembrane receptor protein serine/threonine kinase signaling pathway (GO:0090101)

Organism: Danio rerio
Source: FishEnrichr library GO Biological Process 2018
Set type: genes annotated to a Gene Ontology biological process

Genes (37):
atl1, bambia, ccn6, chrd, dand5, ids, igfbp3, ldb2a, lemd3, nog1, nog2, nog3, nog5, nup62l, piwil2, pnpla6, ppm1bb, rargb, scube2, skia, skib, skila, skilb, skor1a, skor1b,
skor2, slc33a1, smad6a, smurf1, smurf2, sparta, spartb, szl, tdp2b, wfikkn2a, wfikkn2b, zmynd11
